CUX2 (cut like homeobox 2)
Homo sapiens, RegNetwork

Targets (1):
- CSNK2A1 (casein kinase 2 alpha 1)
